Gene set: PMC6499919-supplementary Table 2.xlsx-UP - Plugin Simple Diffexp 9-Supplemental Table 2
Species: Homo sapiens
Database: Enrichr library Rummagene signatures
Study: PMC6499919
Set type: gene sets mined from supplementary tables of open-access papers
Resource: https://rummagene.com/

Labelled up (887):
MICOS13, LDAF1, MRPS34, COX8A, POLR2C, CDC26, TPP1, SPN, MRPL4, INPP5D, NDUFB7, TSPO, PTTG1, CCL5, FAM32A, ARHGAP17, USB1, NDUFB8, VDR, IDH3B, U2AF2, MAPRE2, SNRPB2, PIGF, MRPS11,
DHRS7, ZBTB45, REEP5, TMEM43, LSP1, HADHA, IFITM3, ARID3B, CNR2, RTF2, BLK, PTTG3P, NDUFA3, CNOT3, CNBP, GSS, FAM162A, ETHE1, GAPDH, CAPG, ZNF655, RBM18, MAFB, HSF1, IFITM2,
RRP7A, PLAAT3, GPBAR1, MIS18A, ARHGAP31, LILRA6, LYAR, RAB37, IFI27, BIN2, CAP1, SH3BGRL3, SF3B4, TICAM1, TTC38, FBXL12, COTL1, TAGAP, POU2F2, CYB5R3, MRPL2, SERBP1, B3GAT3, SPRTN, PPP1R2B,
CTDSP1, CERS2, PDHA1, CAMTA1, PPP1R14A, CD33, SF3B2, MRTFA, CALM3, AKR1A1, FGL2, PSMD3, HLA-DQB1, TOR1A, APOBEC3G, MINDY1, LAIR2, KLF6, WLS, FAM110A, DROSHA, PRR13, POLR1E, SIKE1, RNF44,
CAPZA2, CD8A, HLA-DMA, CD14, EMP3, CTSH, ADGRE2, DIPK1A, APBB1IP, UBASH3A, CCR7, CD74, PRR14, LAMTOR4, SNRNP25, CYC1, ZNF593, CANT1, RGL2, RHOF, PTPA, ANXA7, HAX1, SMIM14, SIRT6,
SH3BP2, LMAN2, CDIP1, CCNK, CDKN1A, NRBP1, ABI3, YIF1B, RPP25L, CPPED1, COA5, HLA-DQB2, HCST, HADHB, RANBP3, MRPS7, HYPK, ALKBH4, SEC61G, CAMTA2, MBOAT7, APC, NDUFA2, HYLS1, CHCHD7,
PTTG2, SLC25A38, GRPEL1, CSF1R, ARSA, LILRA2, AKAP8, FCN2, AGPAT1, SSR3, GPS2, CHERP, COX5B, PSMB8, BUD31, PSMD13, HLA-DMB, ZMAT5, CMC1, RHOA, HVCN1, ZNF48, ITPA, CALM1, IKZF1,
GPS1, CAPZB, SDHD, ELP5, PFN1, RAB8A, ERCC1, SH3BGRL, OTUB1, DGLUCY, WBP1, CTDNEP1, ALDH1A1, ARHGAP1, ATG13, PDLIM2, UCP2, ATP6AP2, ATG9A, MVD, PARK7, FKBP15, ATP5PD, BLOC1S1, APOBEC3F,
SDHC, SLC25A3, TRAPPC2L, SMPD4, SSH3, IL17RA, RAB11B, APOBEC3D, MAPK1IP1L, ACTB, ALDH2, PCTP, TMEM230, CXCR3, WDR1, CD40LG, IDH3G, VASP, HUS1, TEX264, CPVL, APMAP, TINF2, CALHM2, CHI3L1,
NPRL2, DYNLL1, ANXA1, DCXR, PIK3R5, LAT, MYL12A, MZB1, SDHB, PTAFR, EXOSC3, ZC3H3, PDCD6, PLAUR, LIPA, PRAF2, TRAPPC1, ATOX1, CNPY3, TPI1, VAPA, RTL8C, NCKIPSD, BABAM2, LGALS9B,
LILRB2, MARCHF9, CST3, TCL1A, PGAM1, SLC43A3, CPSF7, HM13, NTPCR, SUPT4H1, GSTT1, XAB2, UQCC5, TCIRG1, ERGIC1, PPID, RHOC, APOBEC3H, LSM10, SPATA2, PPP1R11, CHTOP, APOLD1, DDX19A, WIPF1,
ZDHHC24, SBNO2, UBA7, RBPJ, LIME1, BID, TMEM219, CFP, POR, ZNF107, RABL2A, GPI, WRAP73, COMT, APH1B, ZNF235, LIMD2, MAZ, SIGLEC6, VPS37B, HLA-DRB5, ILK, RFXANK, GMPPA, FTSJ1,
PPP4C, NR1H2, ARHGEF3, SELPLG, EDF1, TEN1, CMTM7, AIP, LAMTOR2, RNH1, CCT8, LCK, ZFP36, MT1X, PSMD11, CSRP1, YWHAE, ERP44, HSP90B2P, MLX, CAPN2, COMMD4, MPIG6B, UNC119, ADORA2A,
CHTF8, UQCRC1, SLC31A2, VPS16, PABPC3, CSF2RB, LAIR1, PSMA1, RTL8B, DIABLO, FOXN3, FIBP, RTL8A, RHBDF2, ARHGDIA, WWP2, HLA-DRB4, HLA-DRB3, TMSB10, MFNG, LCP2, SNRNP40, WAS, MFF, DTX2,
RAC2, ECHS1, SF1, LGALS1, SFPQ, DHTKD1, POLE3, ETFB, SGF29, CHKB, NDUFAF3, DHRS1, NDUFC1, CCDC167, BORCS7, MEAF6, ATP6AP1, PLEK, EGLN2, MAN2B1, PLIN2, PUF60, FCN1, CRCP, PYCARD,
IP6K2, THEMIS2, ANXA2, SZRD1, MYD88, ZNF208, TLR8, MRPL34, PPP1R2P1, HEXA, SQSTM1, LILRA3, EIF4EBP1, CD68, UQCRC2, ZNF385A, COMMD7, SPON2, IFI27L2, PSMD2, PAFAH1B3, SLC67A1, FCMR, TMX1, MGST3,
DNAJC4, IRF8, TNFRSF10C, APOBEC3B, ENO1, COA4, CYBA, TNFSF13, POLR2F, CSTPP1, PLD3, TMEM205, TNFRSF10D, SYNGR2, EXOG, TPM3, LGALS9C, RELL1, MED15, GGA3, SULT1A4, UNC13D, CUEDC2, SGCB, RNF181,
NOL12, SLC35H1, CDC123, UFC1, TAPBP, GZMB, FGD3, CRIP1, HSPA8, ANAPC11, TWF2, TMED5, MRPL52, SCNM1, ATP6V1F, TOB1, BCKDHA, SIGLEC16, ATP5MC3, KLHDC8B, GPR34, COX6B1, CSTB, STRADA, CTSC,
MYDGF, TMEM109, SPG21, MS4A6E, RAB7A, CLEC12A, MRPL23, FUCA1, ALOX5, MIIP, CD82, AGTRAP, PTPRE, VKORC1, CLPP, NDUFA8, WARS1, ARHGDIB, MRPS25, ZNRD2, XPA, TFAP4, TRPC4AP, ZNHIT1, TP53I13,
KLHL22, DCTN2, GHITM, POLR2A, VAMP8, CHMP6, REX1BD, XCL1, HCFC1R1, SRRT, RPL8, GORASP2, SIGLEC10, TMEM258, EIF5B, SNX5, CAMKK2, SIGLEC11, GLMP, CDK2AP2, PPP1CA, CCDC97, EIPR1, LGALS9, PTGS1,
MYL12B, LILRB5, DGCR2, DAZAP2, ABHD4, TMEM179B, SCAMP3, NDUFS7, PIAS3, METTL26, THOC7, ZFP36L2, ZNF99, RASGRP4, MRPL43, WDR54, HMGA1, TMEM134, DLGAP4, COASY, EIF4E2, NDRG1, DUSP6, BCKDK, SPCS2,
NDUFA9, SURF1, EMC4, VDAC3, TMEM161A, CIRSR, ISG20L2, SHC1, DHCR7, IL16, COPE, NPC2, SP2, NEMF, BLCAP, MYADM, ODAD1, SULT1A2, TMEM167A, POMGNT1, EEFSEC, GZMM, ZNF384, RGS19, ATP5F1A,
BRAT1, CTSD, PLBD1, MYO1G, THRAP3, COMMD9, CNN2, PPIB, PARVG, TYMP, SIT1, SF3A2, MDH2, RGS14, SQOR, KLF2, CIB1, PEX14, GATA3, DSTN, CLEC4C, FAAP20, LSM12, SDHAF2, S1PR1,
TMED10, HSP90B1, ASAH1, PIGQ, VCP, MAP4K1, EFCAB14, TNFRSF10A, TRAP1, CD53, LY86, MBD6, SYNGR1, GTF3C6, EVL, ZNF827, NFKBIA, SNAI3, TGFB1, SON, HOPX, STAT3, RRP7BP, PLEKHJ1, PABPC1,
TP53I11, RABL2B, PLPPR2, COX5A, CD63, NFAM1, NRROS, ANXA5, COPZ1, PTGES3, TMEM216, TSHZ2, RIPOR1, PPP1R2, SF3A1, VARS1, DERL3, TOM1, PEF1, S100A10, PSMD7, PIGBOS1, THYN1, POLR2L, PTBP1,
HERPUD1, CFAP298, KDELR1, MRPS26, HBA2, PSMD9, CFLAR, PPP1R7, SNRNP35, PF4, PRDX3, S100A13, ARRB2, CD47, HIGD2B, NSDHL, TNFRSF1B, HMGN2, PKM, IK, AURKAIP1, XRCC6, CIAO2B, VIM, CUTA,
SREBF2, ARRDC5, PHKG2, TAPBPL, SHFL, FCHO1, PF4V1, NUDT5, MVB12A, EHD1, CLN3, CTSS, TMEM35B, UBXN11, ARAP1, NSRP1, C5AR1, KIF27, SEC61B, RPS6KL1, TUBB, DCTN3, CHCHD5, STOM, GBA1,
CISD3, HMOX2, FES, ATP6V0E1, RABAC1, KXD1, GEMIN4, MS4A6A, HIGD2A, CD302, SCAMP2, RABIF, TMEM138, SRF, RNASEH2C, PNKD, DYRK1B, PTTG1IP, XCL2, SPNS1, LUC7L2, INTS11, EMD, PSMC1, GPR132,
ADGRE5, FHIT, LRPAP1, SERPING1, UQCC3, PGK1, ANXA4, TMEM50A, TCF7, CORO1A, CD3G, SPRYD3, ANXA2P2, MSN, PRELID1, COA3, INO80C, GAA, PFKL, LDHA, TRPT1, NECAP2, NUDC, EXOSC5, CD37,
DTD1, PNOC, TAGLN2, DDX39A, MAP7D1, DERPC, PSMB3, MEA1, PPT1, TPMT, PAXX, RNF166, COX4I1, ESYT1, SERP1, MED19, CD7, MT2A, CZIB, CD5, CCDC174, VPS29, DDX56, PRAM1, ZC3HC1,
SCIMP, CDC25B, RPS6KA1, HLA-DRB1, PKN1, POLR2I, LILRA1, BBLN, DERL1, GNAI3, MOB3A, MRPL55, GSTP1, WDR83OS, ECE2, SNRPA, MLF2, ARHGAP45, FKBP2, NRGN, PGAM4, SLC43A2, IRF7, LILRA4, NR1D1,
DDAH2, SNX17, FCGRT, TRAF7, RHOT2, SLC35B2, SRI, NABP1, CBR1, HBA1, PLOD1, HCK, GZMH, ZDHHC12, PPP2R1A, ARF5, ZNF91, PDIA4, ATP5MC1, RPN1, ATF5, TUBB1, URGCP, UBE2A, SMIM3,
RCSD1, FBXO25, PSENEN, CTSA, OSCAR, SPACDR, ACTG1, COMMD5, ADAR, EFTUD2, PSAP, FKBP1C, PRF1, LILRB1, TMUB1, SLC25A5, GNAI2, CDCA7L, GSN, SLA, WASHC3, ARID5A, TNFRSF10B, HMGN3, S100A4,
RNF185, ARPC1A, CFL1, NDUFS8, ZNF414, HEXIM1, MAN2B2, DNASE1, CRTC2, BLVRA, PLP2, IFI27L1, SULT1A1, MNT, SPIB, NUMB, TUBA1B, PPCS, SIRT7, PIGT, SF3B5, ZNF729, PRKAB1, PDHB, PSMD14,
FKBP1A, GNG7, PSME1, RARA, CLIC3, DECR1, FBXO44, ABO, CDC42EP2, EEIG1, SIPA1, DAD1, GLRX, POLR2E, BTG1, SEC13, ITGB1BP1, SULT1A3, MID1IP1, CYB561D2, ALG12, TUFM, STARD3, OSBPL2, CLIC1,
SLC39A4, ALG3, OVCA2, TMEM63A, TAF1C, RNPS1, TMEM208, B9D2, SH2D2A, PSMD4, B2M, CNOT2
